Gene-disease associations from all sources, text mining included, DisGeNET
Organism: Homo sapiens

MERFF SYNDROME: TRNP
MERRF/MELAS OVERLAP SYNDROME: TRNH, TRNK, TRNL1, TRNS1, TRNS2
MESOMELIC DYSPLASIA, KANTAPUTRA TYPE: MMDK, HOXD@
METABOLIC ENCEPHALOMYOPATHIC CRISES, RECURRENT, WITH RHABDOMYOLYSIS, CARDIAC ARRHYTHMIAS, AND NEURODEGENERATION: TANGO2
METABOLIC SYNDROME, SUSCEPTIBILITY TO: GHRL, GHRLOS
METACARPAL 4-5 FUSION: FGF16
METACHROMATIC LEUKODYSTROPHY, LATE-ONSET: ARSA
METACHROMATIC LEUKODYSTROPHY, MILD: ARSA
METACHROMATIC LEUKODYSTROPHY, SEVERE: ARSA
METAPHYSEAL ANADYSPLASIA 1, AUTOSOMAL DOMINANT: MMP13
METAPHYSEAL DYSPLASIA WITH MAXILLARY HYPOPLASIA WITH OR WITHOUT BRACHYDACTYLY: RUNX2
METAPHYSEAL DYSPLASIA WITHOUT HYPOTRICHOSIS: RMRP
METAPHYSEAL ENCHONDROMATOSIS WITH D-2-HYDROXYGLUTARIC ACIDURIA: IDH1
METHEMOGLOBINEMIA AND AMBIGUOUS GENITALIA: CYB5A
METHEMOGLOBINEMIA TYPE IV: CYB5A
METHEMOGLOBINEMIA, BETA TYPE: HBB
METHYLMALONIC ACIDURIA AND HOMOCYSTINURIA, cblC TYPE, DIGENIC: MMACHC, PRDX1
METHYLMALONIC ACIDURIA AND HOMOCYSTINURIA, cblF TYPE (disorder): LMBRD1
METHYLMALONIC ACIDURIA AND HOMOCYSTINURIA, cblJ TYPE: ABCD4, ABHD12
METHYLMALONIC ACIDURIA, TRANSIENT, DUE TO TRANSCOBALAMIN RECEPTOR DEFECT: CD320
MGMT-Methylated Glioblastoma: MGMT, XAF1
MGMT-Unmethylated Glioblastoma: MGMT, MIR221
MICROCEPHALIC OSTEODYSPLASTIC PRIMORDIAL DWARFISM, TYPE I: RNU4ATAC, CLASP1, LSM2
MICROCEPHALY 10, PRIMARY, AUTOSOMAL RECESSIVE: ZNF335
MICROCEPHALY 11, PRIMARY, AUTOSOMAL RECESSIVE: PHC1, CIT
MICROCEPHALY 12, PRIMARY, AUTOSOMAL RECESSIVE: CDK6
MICROCEPHALY 13, PRIMARY, AUTOSOMAL RECESSIVE: CENPE
MICROCEPHALY 14, PRIMARY, AUTOSOMAL RECESSIVE: SASS6
MICROCEPHALY 15, PRIMARY, AUTOSOMAL RECESSIVE: MFSD2A
MICROCEPHALY 16, PRIMARY, AUTOSOMAL RECESSIVE: ANKLE2
MICROCEPHALY 17, PRIMARY, AUTOSOMAL RECESSIVE: CIT
MICROCEPHALY 18, PRIMARY, AUTOSOMAL DOMINANT: WDFY3
MICROCEPHALY 19, PRIMARY, AUTOSOMAL RECESSIVE: COPB2
MICROCEPHALY 20, PRIMARY, AUTOSOMAL RECESSIVE: KIF14
MICROCEPHALY 21, PRIMARY, AUTOSOMAL RECESSIVE: NCAPD2
MICROCEPHALY 22, PRIMARY, AUTOSOMAL RECESSIVE: NCAPD3
MICROCEPHALY 23, PRIMARY, AUTOSOMAL RECESSIVE: NCAPH
MICROCEPHALY 24, PRIMARY, AUTOSOMAL RECESSIVE: NUP37
MICROCEPHALY 4, PRIMARY, AUTOSOMAL RECESSIVE: KNL1, CEP152
MICROCEPHALY 8, PRIMARY, AUTOSOMAL RECESSIVE: CEP135
